GO term: vestibular reflex
Species: Homo sapiens
Database: Gene Ontology annotations
Description: A reflex process in which a response to an angular or linear acceleration stimulus begins with an afferent nerve impulse from a receptor in the inner ear and ends with the compensatory action of eye muscles. Signaling never reaches a level of consciousness.
Identifier: GO:0060005
Parent terms: is a reflex
Aspect: biological process
Evidence codes: IBA biological aspect of ancestor

Genes annotated directly (2):
- TMC1 (transmembrane channel like 1): involved in, IBA
- TMC2 (transmembrane channel like 2): involved in, IBA
